ubiquitin protein ligase activity (GO:0061630)
Caenorhabditis elegans, WormEnrichr library GO Molecular Function 2018

Set type: genes annotated to a Gene Ontology molecular function

Genes (55):
ufd-2 rpm-1 hecw-1 Y54E10A.11 chn-1 tag-314 skpt-1 H10E21.5 brc-1 cul-6 cul-2 pdr-1 prp-19 Y49F6B.9 Y92H12A.2 wwp-1 brd-1 ari-1.3 C17H11.6 siah-1 F56D2.5 ncl-1 ari-2 rnf-126 rnf-5
apc-1 gfi-3 apc-11 peli-1 nhl-1 F10G7.10 Y53G8AR.5 rbx-2 ari-1.1 such-1 rbx-1 lin-41 ari-1.4 cul-4 plr-1 ari-1.2 rnf-121 F56D2.2 apc-17 sel-11 cul-3 sli-1 cul-5 cyn-4 eel-1
ubr-1 vhl-1 par-2 C18B12.4 cul-1
